Organism: Escherichia coli K-12
Source: Gene Ontology annotations
Aspect: molecular function
Evidence codes: IBA biological aspect of ancestor; IDA direct assay; IEA electronic annotation

Genes annotated directly (3):
- aroF: enables, IDA PMID:9387; IEA; IBA
- aroG: enables, IDA PMID:12952; IEA; IBA
- aroH: enables, IDA PMID:5335890; IEA; IBA

GO term: 3-deoxy-7-phosphoheptulonate synthase activity
Catalysis of the reaction: D-erythrose 4-phosphate + H2O + phosphoenolpyruvate = 7-phospho-2-dehydro-3-deoxy-D-arabino-heptonate + phosphate.
Identifier: GO:0003849
Synonyms: 2-dehydro-3-deoxyphosphoheptonate aldolase activity
Parent terms: is a transferase activity, transferring alkyl or aryl (other than methyl) groups
